cellular response to vascular endothelial growth factor stimulus
Danio rerio, Gene Ontology annotations

Any process that results in a change in state or activity of a cell (in terms of movement, secretion, enzyme production, gene expression, etc.) as a result of a vascular endothelial growth factor stimulus.

Identifier: GO:0035924
Synonyms: cellular response to vascular endothelial growth factor; cellular response to VEGF
Parent terms: is a cellular response to growth factor stimulus
Child terms with annotated genes: vascular endothelial growth factor signaling pathway (7)
Aspect: biological process
Evidence codes: ISS sequence or structural similarity

Genes annotated directly (1):
- kdr (kinase insert domain receptor (a type III receptor tyrosine kinase)): involved in, ISS

Further genes annotated to more specific terms (6):
si:ch211-167j9.5 ccbe1 kdrl flt4 vegfaa nrp1a
